Gene list: TG(22:1(13Z)/22:5(4Z,7Z,10Z,13Z,16Z)/20:4(5Z,8Z,11Z,14Z))
Species: Homo sapiens
Database: Harmonizome dataset HMDB Metabolites of Enzymes
Link: http://www.hmdb.ca/metabolites/HMDB51788
Set type: metabolite
Association: protein-metabolite associations by manual literature curation
Measurement: association by literature curation

Genes (34):
APOA1 APOA4 APOA5 APOB APOC3 APOE CD36 CEL CES1 CETP CPT1A CPT1B CPT2 DGAT1 DGAT2 LIPA LIPC LIPE LIPF LIPG LPL MGLL MOGAT1 MOGAT2 MOGAT3
MTTP P4HB PLB1 PNLIP PNLIPRP1 PNLIPRP2 PNPLA3 PNPLA4 SLC27A1
